Organism: Homo sapiens
Source: Enrichr library Rare Diseases AutoRIF ARCHS4 Predictions
Set type: genes associated with a disease
Resource: https://amp.pharm.mssm.edu/geneshot/

Genes (200):
CLSTN3, CD163, RELB, PNPLA6, MGAT1, ZMIZ2, ABHD12, MAN2B1, MYO9B, INF2, ILRUN, RAB5C, ABCA2, TMEM259, CTSZ, THRA, PDXK, ATP6V0C, TPPP, WDTC1, GNB1, ZER1, PDE4A, PFKFB3, ACP5,
CYP27A1, OGFR, TCIRG1, C1QC, OSCAR, CLCN7, EFHD2, KCNAB2, HCN2, TMBIM1, SDF4, STK40, UPF1, ZNF865, BCL3, PPARD, TPP1, ACP2, MAPK8IP3, NCS1, DNM2, SLC66A2, GAS7, PLEKHO2, TLE5,
PIP5K1C, PI4KA, ANAPC2, PPP6R2, RASSF4, IFNGR2, GDI1, AP5Z1, PRKACA, ABCD1, WBP2, PRKCD, STAB1, CD81, DGKZ, CD14, NUCB1, UNC93B1, GRAMD1A, TOM1, LILRB4, NACC2, SLCO2B1, SRC, CAMTA2,
ARHGEF11, NAPA, TAOK2, ZFYVE28, NDRG2, AP1B1, RNF19B, USF2, TNIP1, CCR1, SLC36A1, RAB20, TMEM127, NCDN, AGPAT3, TYMP, GM2A, LAMP1, TPCN1, GRINA, PPP1R9B, NPL, LGALS9, CBX7, MINK1,
HCK, CHMP4B, NINJ1, SIRPA, PIM3, ARF3, ARHGEF10L, AMPD3, MAP3K10, PIK3R5, MAPKAPK2, SLC25A23, DPP7, CREG1, AGAP3, CD68, RXRA, GAK, RAPGEF1, CST3, GNB2, ACO2, WDR81, MAP7D1, FCGRT,
TNK2, ASPNAT, CAMKK2, GAA, CALM3, CTSB, ATXN7L3, TEF, ARAP1, TNFRSF14, KIAA0513, ABR, TFE3, LMTK1, EHD1, ANXA11, SCAF1, LGMN, IQSEC1, SLC15A3, ATP6V1B2, CIC, PILRA, ARL8A, IGSF8,
FURIN, SPRYD3, SQOR, RAB35, CTSD, CEBPB, GNAI2, SBF1, REXO1, TSC22D4, EMILIN2, FBRS, SLC43A2, KIAA0930, TICAM1, CTSH, GIT1, ZNF710, NFKB2, LILRB2, C1QA, PLD3, DNAJB2, SBNO2, CLIP2,
CLPTM1, ATP6AP1, PPP3R1, APH1A, PPP1R12C, ARHGEF2, CSF1R, EPB41L3, DLG4, ITPK1, TOLLIP, ICAM1, DAGLA, GSK3A, MGRN1, CCR5, GRN, IDS, SIGLEC1, RALGDS, DNAJC5, TNFRSF1B, PLEKHM2, PSAP, IFI30

Gene set: Fazio Londe syndrome
